# DPY 21335234 ChIP-Seq ESCs Mouse

Organism: Mus musculus
Source: Enrichr library ChEA 2022
Set type: target genes near binding peaks of a transcription factor in ChIP experiments
Resource: https://maayanlab.cloud/chea3/

Genes (1575):
Aaas Aamp Aanat Abcb9 Abcc10 Abcd3 Abi2 Abl2 Abr Acadl Acbd3 Ackr5 Acp5 Actb Actg1 Acvr1 Adam23 Adck1 Adcy1 Adcy5 Adcy6 Adipor1 Adora1 Adora2a Adra2c
Adrb3 Aff1 Aff4 Aftph Agap1 Ahctf1 Aif1 Aip Akap1 Akap6 Akt1 Aldh9a1 Aldoc Alk Als2 Amdhd1 Amh Ampd3 Amz2 Anapc16 Angel2 Angptl7 Ankfy1 Ankle2 Ankrd11
Ankrd24 Ankrd34a Ankrd35 Ankrd39 Ankrd44 Ankrd45 Ankrd52 Ankrd6 Ano9 Anp32a Anp32b Anxa6 Anxa8 Ap1m2 Ap1s3 Ap3d1 Ap3m2 Apc2 Apob Apold1 Aqp2 Aqp6 Aqp7 Arf1 Arfgef1
Arhgap22 Arhgdia Arhgef11 Arhgef15 Arhgef4 Arid1a Arid1b Arid3b Arid5b Ark2c Arl4c Arl5c Arl8a Arpc2 Arpc5 Arrb2 Arrdc2 Arrdc3 Art5 Asb10 Asb4 Asgr1 Asnsd1 Aspdh Atf3
Atf6 Atg16l1 Atg16l2 Atg2a Atg9a Atg9b Atic Atp1a2 Atp1a3 Atp2b1 Atp4a Atp6v1b1 Atp6v1h Atxn7 Aurkb Auts2 Avpr1a B3galt6 B3gat1 B3gat2 B3gnt5 B4galnt1 B4galt3 Baiap2 Bard1
Baz1a Bbx Bcl11a Bcl11b Bcl2 Bcl2l11 Bcl6 Bcl6b Bdnf Becn1 Bend3 Bend6 Best2 Bhlhe22 Bicc1 Birc2 Bloc1s1 Bmi1 Bmp4 Bmpr2 Bnip2 Bok Boll Bptf Btbd7
Btn1a1 Btnl9 Bzw1 C1ql4 C1qtnf9 C2cd4c Cab39 Cabin1 Cacna1b Cacna1c Cacna1s Cacna2d3 Cacng7 Cacybp Camkk2 Capn10 Capn11 Capn9 Carns1 Ccar1 Ccdc112 Ccdc125 Ccdc138 Ccdc150 Ccdc28a
Ccdc34 Ccdc62 Ccdc63 Ccdc85a Ccdc88b Ccdc93 Ccnc Ccng1 Ccnjl Ccnyl1 Ccr7 Cct4 Cd180 Cd37 Cd46 Cd63 Cd68 Cdc34 Cdc42ep2 Cdh12 Cdhr2 Cdk17 Cdk2ap2 Cdk4 Cdk5r1
Cdk5r2 Cdk6 Cdkn1a Cdkn2d Cdkn3 Cdr2l Cdv3 Cdx1 Ceacam16 Cebpe Cecr2 Celsr3 Cenpb Cenpv Cep135 Cep350 Cep55 Cfap263 Cfc1 Cflar Chad Chd1 Chd2 Chmp4c Chmp5
Chrm1 Chrna10 Chrnb2 Chst10 Chst15 Chst3 Cidea Cirbp Cited2 Ckb Clasp1 Clcnka Cldn15 Clec11a Clec3b Clic1 Clk1 Cmas Cmtm5 Cndp2 Cnfn Cnga3 Cnih4 Cnksr3 Cnnm1
Cnnm3 Cnnm4 Col1a1 Col23a1 Col6a2 Cops3 Cops5 Coq10b Coq2 Coro6 Cox10 Cox5b Cox6b2 Cpeb1 Cpeb4 Cplx2 Cplx4 Cpt1c Cr1l Crb2 Creb1 Creg2 Crhr1 Crim1 Cripto
Crkl Cry1 Cryba2 Cryga Crygn Cs Csrp1 Cstl1 Ctdsp1 Ctdspl Ctrb1 Ctrl Ctsf Ctsg Cttnbp2nl Cul3 Cul9 Cux2 Cxcr4 Cyb5r1 Cyfip2 Cyp20a1 Cyp26c1 Cyp46a1 Dach1
Dact2 Dact3 Dapk3 Dapp1 Dazap1 Dbi Dcaf11 Dcaf4 Dcakd Dcbld1 Dct Dctpp1 Dcun1d1 Dcun1d2 Ddit4 Ddx18 Ddx21 Ddx59 Ddx6 Dedd Degs1 Dennd1b Dgcr2 Dgka Dgkd
Dhx30 Dhx9 Dicer1 Dip2c Dlg4 Dlg5 Dlgap1 Dlgap3 Dlk2 Dll1 Dmrt3 Dnajb5 Dnajc12 Dnajc14 Dnajc7 Dnase1l3 Dnm3 Dnmt3a Dnmt3l Dock4 Dock5 Dpep2 Dpf1 Dppa3 Dscam
Dse Dsel Dsp Dst Dstyk Dus1l Dusp12 Dusp8 Dyrk1a Dyrk3 Dzip1 Ebf1 Ect2 Eea1 Efhc1 Egfl7 Egfr Egln3 Egr1 Egr3 Eif1 Eif4a3 Eif4e2 Elavl3 Elk4
Elof1 Elovl3 Elovl7 Emp3 Eno2 Eomes Epha10 Epha4 Ephb2 Epm2a Erbb3 Ercc5 Espn Esr2 Esyt1 Ethe1 Etnk1 Etnk2 Evi5 Evx2 Exo1 Exosc6 Eya1 F2rl3 Fabp4
Fads6 Fam117a Fam131a Fam135a Fam13b Fam161a Fam168a Fam168b Fam169a Fam174a Fam184a Fam193b Fam20a Fam20b Fam78b Fance Fancm Fank1 Farp2 Farsb Fastkd2 Fbln1 Fbp2 Fbxl19 Fbxl22
Fbxo11 Fbxo46 Fbxo47 Fbxo5 Fbxo7 Fcrlb Fermt2 Ffar2 Fgd2 Fgf11 Fgf18 Fgf22 Fhad1 Fibp Fig4 Fign Fjx1 Fkbp10 Fkbp9 Flot1 Flrt2 Fmn2 Fmnl1 Fn1 Fnbp1
Fndc5 Fntb Folr1 Foxa1 Foxc1 Foxg1 Foxj2 Foxo3 Fstl3 Fstl4 Fuz Fxyd2 Fxyd7 Fzd7 Fzd9 G0s2 G3bp1 Gabbr1 Gabrb3 Gadd45b Gale Galk1 Galnt1 Gapvd1 Gas1
Gbx1 Gdap1 Gdf15 Gdf3 Gdf7 Get4 Gfap Ggt6 Gigyf2 Gimap5 Gipc1 Gipr Gja1 Gjc1 Gjc2 Gjd3 Glo1 Glrx2 Gls Gls2 Gltpd2 Glyctk Gm2a Gmeb2 Gna13 Gnao1
Gng3 Gng8 Gns Gpatch1 Gpbp1 Gpc1 Gpnmb Gpr135 Gpr137c Gpr139 Gpr150 Gpr37l1 Gpr45 Gpr75 Gpr84 Gpr88 Gpsm3 Gpx4 Gramd1a Grb2 Grin2b Grin2c Grm6 Grn Grtp1
Gstt2 Gstz1 Gtf2a1 Gtf3c3 Gtf3c6 Guca1a Guk1 Gulp1 Gxylt1 Gys1 Gzf1 Hacl2 Hapln2 Has1 Has2 Hat1 Hbq1a Hbs1l Hcn2 Hcrt Hddc2 Hdgf Heatr5a Hebp2 Hectd1
Hecw2 Helb Herc3 Hes7 Hexim2 Hey2 Heyl Hic1 Hif3a Hinfp Hipk3 Hira Hivep1 Hk3 Hlcs Hmcn1 Hmgn1 Hmox1 Hnrnpa0 Hnrnpab Hnrnpd Hnrnpl Hnrnpul1 Homer1 Homez
Hoxa7 Hoxb13 Hoxd12 Hrk Hsd17b14 Hsf2bp Hspa8 Hspd1 Htr1a Hus1b Ibtk Ica1l Id2 Ido1 Ier3ip1 Ifitm2 Ifitm3 Ifna13 Ifngr1 Igdcc3 Igf2bp1 Igf2bp3 Igfbp2 Igfbp3 Iglon5
Igsf9 Ikzf1 Il12rb1 Il13 Il1r2 Il20ra Il22ra1 Il23r Il33 Impdh1 Inpp1 Inpp5j Insig2 Ipo9 Iqcf6 Irgq Irx5 Itga2b Itga7 Itgb5 Itln1 Itm2c Itpripl2 Itsn2 Jak3
Jam2 Jazf1 Jdp2 Jph1 Jund Kank3 Kat2b Kazald1 Kcmf1 Kcnc4 Kcng1 Kcng3 Kcnh2 Kcnh8 Kcnj10 Kcnj9 Kcnk15 Kcnn2 Kcnq5 Kcns1 Kcnt2 Kctd1 Kctd12 Kctd15 Kctd16
Kctd18 Kctd20 Kctd3 Kdelr3 Kdm1b Kdm5b Kdsr Khdrbs2 Khk Kif13a Kif14 Kif26b Kif27 Kif2a Kif5a Kif7 Klf1 Klf14 Klf4 Klf7 Klhdc7b Klhl17 Klhl20 Klhl30 Klhl33
Mafa Kpna3 Krt10 Krt33a Krt74 Lactb2 Lag3 Lancl1 Lats2 Lax1 Lbx2 Nrl Ldb3 Ldlrad2 Lefty1 Lefty2 Leo1 Leprot Letm2 Letmd1 Lgals7 Lgr5 Lgr6 Lhfpl4 Lhx3
Lig3 Lin9 Lipc Lipt1 Lman1l Lman2l Lmnb2 Lmo1 Lonrf2 Loxhd1 Lpgat1 Lpin2 Lrrn4 Lrfn3 Lrg1 Lrp1 Lrp11 Lrp2 Lrp4 Lrrc10b Lrrc14 Lrrc34 Lrrn1 Lrrn4cl Lrrtm1
Lsm11 Lss Ltb Ltbp4 Ltv1 Ly6e Lyl1 Lypd5 Lypla1 Lyplal1 M6pr Mab21l2 Macf1 Macrod1 Maf1 Maml1 Maml3 Mamstr Map1lc3b Map3k1 Map3k12 Map3k5 Map3k9 Mapk11 Mapkapk2
Mars2 Marveld3 Matr3 Maz Mcl1 Mcm3 Mdk Med12l Med13 Med13l Med7 Mef2b Megf8 Meis2 Men1 Mest Metap2 Mettl13 Mex3c Mff Mfng Mgat4a Mgat5 Mgst3 Mical1
Mier3 Miox Mip Mitd1 Mlf2 Mlkl Mllt6 Mlph Mmd Mmp20 Mmrn2 Mos Mog Mgat1 Mogat1 Morc3 Morn3 Mpnd Mprip Mpzl1 Mras Mreg Mrm1 Mrpl11 Mrpl15 Mrpl17
Mrpl22 Mrpl33 Mrpl44 Mrpl45 Mrps14 Mrps9 Mrto4 Ms4a10 Msc Msi2 Msrb3 Mst1 Msx1 Msx2 Mta1 Mtdh Mthfd1l Mtmr3 Mtmr4 Mtr Muc2 Mxra8 Mybl1 Mybpc2 Mybpc3
Mybphl Mycn Myh10 Myh7b Myh9 Myl7 Mylk2 Myo19 Myo1b Myo1d Myo1f Myog Myoz1 Myoz3 N4bp1 N4bp2 Nanog Nap1l2 Nat14 Nav1 Nbeal1 Ncam1 Nckap1 Nckap5 Ncoa1
Ncoa2 Ncoa4 Ndst2 Ndufs2 Ndufv1 Nefm Negr1 Neil1 Nek2 Nenf Nes Neu1 Neurl3 Neurod2 Nf1 Nfe2l1 Nfia Nfil3 Nfya Nfyb Nfyc Ngly1 Nherf2 Nherf4 Nhlh2
Ninj1 Nkain2 Nkpd1 Nkx2-6 Nkx6-3 Nlgn2 Nlrp6 Nmnat2 Nms Nol11 Nop10 Nop58 Npas2 Npbwr1 Nphs2 Nploc4 Npm2 Npr3 Nqo2 Nr1h3 Nr2f1 Nr3c1 Nrip1 Nrn1 Nrp2
Nrxn1 Nsf Nsl1 Nsun5 Ntn1 Nucks1 Nucleolin Nudcd2 Nufip2 Numa1 Nup160 Nup43 Nus1 Nxnl1 Nxph3 Nyx Oas2 Obsl1 Olfml2a Opn3 Orm2 Ormdl1 Ormdl3 Oscar Osgepl1
Osm Otos Ovol1 P2ry6 Pacs2 Padi6 Pafah1b1 Pak6 Pam Papln Paqr8 Parp16 Patz1 Pawr Pax4 Pax9 Pbx3 Pcbd2 Pcbp1 Pcbp3 Pcdh1 Pcdh8 Pcdha2 Pcdhb10 Pcdhb12
Pcdhb14 Pcdhb15 Pcdhb5 Pcdhga1 Pcdhga12 Pcdhgb6 Pck2 Pcmtd1 Pcp4l1 Pctp Pdcl3 Pde12 Pde4c Pde5a Pdia5 Pdk2 Pdlim5 Per3 Pex19 Pgap1 Pglyrp2 Pgr Phactr2 Phf12 Phlda2
Phospho1 Phox2a Phyhipl Pi16 Pif1 Pign Pigs Pik3c3 Pik3ip1 Pik3r1 Pikfyve Pim3 Pip4k2c Pitpna Pkdcc Pkmyt1 Pkp4 Pla2g12a Pla2g1b Plbd2 Plcxd1 Plcz1 Plekhb1 Plekhb2 Plekhg4
Plk3 Plvap Plxdc1 Plxna2 Plxna4 Plxnc1 Pnliprp2 Pnpo Pnrc1 Podnl1 Pomc Popdc3 Pou2f2 Ppa1 Ppfia4 Ppil3 Ppip5k2 Ppm1a Ppm1f Ppp1r12a Ppp1r14a Ppp1r15a Ppp1r15b Ppp1r16b Ppp1r1b
Ppp1r3g Ppp1r9b Ppp2r2d Ppp2r5a Ppp2r5c Ppp3ca Ppp4r2 Ppy Pramel13 Prdm6 Prep Prex1 Prex2 Prkaa1 Prkch Rax Prmt1 Prnd Proc Proca1 Prodh2 Prom1 Prox1 Prpf4b Prpf8
Prph Prph2 Prr12 Prr15l Prr5l Prss16 Prss33 Prss8 Psd2 Psen2 Psma3 Psmb10 Psmb6 Psmc1 Psme4 Psrc1 Ptger2 Ptges3 Ptgs2 Pth2r Ptma Ptms Ptp4a1 Ptpn14 Ptpn18 Ptpn21
Ptpn3 Ptpn4 Ptpn6 Ptprk Ptprn Ptprn2 Pura Pwp1 Pygm R3hdm1 Rab23 Rab32 Rab36 Rab3gap1 Rabepk Rabif Ralb Ralgps2 Ranbp2 Ranbp9 Rap1gap Rap1gap2 Raph1 Rasgrp4 Rassf1
Rassf10 Rassf5 Rb1 Rb1cc1 Rbbp5 Rbp3 Rbpjl Rcbtb2 Rcn3 Rcor3 Rcsd1 Rdh10 Rel Resp18 Rfx5 Rgl2 Rgs20 Rgs7 Rhbdd2 Rhbdf2 Rhoj Rimbp3 Rnasek Rnd3 Rnf112
Rnf145 Rnf146 Rnf149 Rnf152 Rnf2 Rnf39 Rnf44 Rnpep Rogdi Ropn1l Rpia Rpl27 Rpl32 Rpl8 Rplp0 Rpp25 Rps12 Rps19 Rps20 Rps21 Rps28 Rps3a1 Rrbp1 Rreb1 Rrn3
Rrs1 Rsph4a Rtel1 Rtn4 Rufy4 Rwdd1 Rybp Ryr2 S1pr4 S1pr5 Sacs Samd4b Samd5 Sap30l Satb1 Sbf1 Sbno1 Scarf1 Scgb1a1 Scgb1c1 Scgb3a1 Scly Scpep1 Scrt1 Sdcbp2
Sdccag8 Sdf2 Sdhc Sec14l1 Sec14l2 Sec23a Sec24a Sec24d Sec61g Sec62 Sema4c Sema4d Sema6b Serinc1 Serpina11 Spic Serpine2 Serping1 Sertad2 Sertad4 Sesn1 Sesn2 Setd3 Sf3b1 Sf3b5
Sfpq Sft2d3 Sgca Sgip1 Sgk3 Sgpl1 Sgsm2 Sh3bp4 Sh3pxd2b Sh3tc2 Shank3 Shc3 Shd Shf Shisa4 Shisa6 Shprh Sim1 Sirpa Sirt4 Sirt5 Sirt6 Sit1 Six1 Six5
Six6 Skap2 Ski Slc12a2 Slc12a8 Slc13a5 Slc15a3 Slc16a11 Slc16a14 Slc16a8 Slc16a9 Slc17a7 Slc19a3 Slc22a3 Slc24a2 Slc25a19 Slc25a23 Slc25a36 Slc25a40 Slc26a1 Slc26a4 Slc27a1 Slc2a9 Slc30a10 Slc32a1
Slc35b1 Slc35e4 Slc35f1 Slc38a4 Slc38a7 Slc38a8 Slc39a14 Slc39a3 Slc40a1 Slc44a4 Slc45a1 Slc45a3 Slc4a9 Slc5a1 Slc5a2 Slc67a2 Slc6a15 Slc7a4 Slc7a7 Slco4a1 Slco5a1 Slk Smad2 Smad5 Smap1
Smarcc2 Smarcd1 Smg7 Smtn Smtnl2 Smyd2 Sncaip Snrpe Snw1 Snx11 Snx9 Sod3 Sos1 Sost Sox1 Sox11 Sox13 Sox17 Sox30 Sox4 Sp1 Sp4 Sp8 Spag6 Sparcl1
Spata20 Spats2l Spdya Spef1 Spock1 Spop Sppl3 Spred2 Spry1 Spry2 Spsb2 Srebf1 Srgap1 Srp9 Ssbp3 Ssbp4 Sstr1 Sstr3 St8sia4 Stac2 Stap2 Stard3 Stard8 Stat1 Stat4
Stat5a Stau2 Stc2 Stim2 Stk11 Stk11ip Stk17b Stk24 Stk25 Stmn3 Stx11 Stx3 Stx6 Stxbp1 Stxbp5 Suds3 Sugt1 Sulf1 Sumo1 Suox Supt4a Susd2 Susd4 Sycp3 Syne2
Syngr3 Synpo Syt1 Syt2 Tac4 Taf5l Tanc2 Tbc1d14 Tbc1d8 Tbca Tbxa2r Tcea1 Tcf21 Tcf7l1 Tchh Tcirg1 Tdp1 Tdrd1 Tdrd3 Tdrd5 Tekt5 Terf1 Tesc Tfdp1 Tgfb1i1
Tgfbrap1 Thap4 Thbd Thsd7b Tie1 Timm13 Timm17a Timp1 Tiprl Tk1 Tle4 Tlr9 Tm7sf2 Tm9sf1 Tmbim1 Tmco1 Tmed10 Tmem11 Tmem125 Tmem131 Tmem14a Tmem151b Tmem163 Tmem170b Tmem185b
Tmem214 Tmem278 Tmem70 Tmem9 Tmem91 Tmod3 Tnc Tnfaip3 Tnfaip8l2 Tnfrsf11a Tnfrsf13b Tnfrsf25 Tnfsf13b Tnni3 Tnxb Tob1 Topors Tor1aip1 Tor1aip2 Tor3a Tpbg Tpm4 Tpp2 Traf1 Traf3
Traf4 Tram1 Tram2 Trappc10 Trappc5 Trim17 Trim24 Trim59 Trim60 Trim65 Trim7 Trim71 Trim72 Trmt11 Trpv2 Tsc22d1 Tsfm Tshz1 Tsn Tspan14 Tspan32 Tspan5 Tspyl2 Tst Ttbk1
Ttc19 Ttc39b Ttc39c Ttll3 Ttll4 Ttll8 Ttn Ttpal Ttyh1 Tuba1b Tulp1 Twist1 Twsg1 Txndc17 Txndc9 Txnrd1 Tyw2 Uap1 Ubb Ubc Ube2d1 Ube2f Ube2m Ube2n Ube2o
Ube2t Ube2w Ubqln1 Ubr3 Ubtd2 Ubxn4 Ubxn8 Uchl1 Uck2 Ugcg Uggt1 Uhmk1 Uhrf2 Unc50 Usf1 Ush1g Usp15 Usp21 Usp40 Usp44 Usp50 Usp7 Utf1 Uxs1 Vcpip1
Vezf1 Vhl Vma22 Vmo1 Vps13d Vps18 Vps4a Vsig8 Vsnl1 Vta1 Vwa1 Wbp2nl Wdfy1 Wdr37 Wdr4 Wdr75 Wipf2 Wnt2b Wnt3a Wnt8a Wsb1 Wscd1 Wwc1 Xkr4 Xpa
Xrcc5 Ybx1 Ydjc Yeats4 Yod1 Ypel5 Ywhah Ywhaq Ywhaz Zap70 Zbtb22 Zbtb41 Zbtb45 Zbtb46 Zbtb7c Zc3h7b Zcchc2 Zdhhc12 Zdhhc18 Zdhhc19 Zdhhc22 Zdhhc8 Zfand2b Zfhx2 Zfhx4
Zfp2 Zfp36l1 Zfp57 Zfp90 Zfpm1 Zfx Zfyve28 Zhx1 Zhx2 Zic2 Zmiz1 Zmiz2 Zmym2 Zmym5 Znrf4 Zpbp2 Sp2 Zscan2 Zscan22 Zswim6 Zwint Zyg11a

Study: PMID:21335234
